Organism: Mus musculus
Source: miEAA, miRWalk GO mature

microRNAs (22):
- mmu-let-7b-5p
- mmu-miR-122-5p
- mmu-miR-124-3p
- mmu-miR-125b-5p
- mmu-miR-136-5p
- mmu-miR-149-5p
- mmu-miR-15a-5p
- mmu-miR-181a-5p
- mmu-miR-19b-3p
- mmu-miR-223-3p
- mmu-miR-24-3p
- mmu-miR-297a-5p
- mmu-miR-298-5p
- mmu-miR-30e-5p
- mmu-miR-324-3p
- mmu-miR-33-5p
- mmu-miR-340-5p
- mmu-miR-351-5p
- mmu-miR-425-5p
- mmu-mir-483
- mmu-miR-758-3p
- mmu-miR-9-5p

microRNA set: GO0055037 recycling endosome
